GFI1 (growth factor independent 1 transcriptional repressor)
Homo sapiens, ChEA3 tissue library, circulatory

Content: genes co-expressed with the factor in samples of this tissue

Co-expressed genes (300):
GPR55, HIGD1AP3, ZAR1L, EFCAB14P1, RP11-178C3.1, C1DP4, MRPL40P1, RP3-477M7.5, GARIN4, RP11-704M14.2, RP11-790I12.6, TRAJ4, RP11-589N15.1, MTCO2P33, LAIR2, RPSAP73, TRAV5, PTP4A1P5, RP11-618I10.3, SULT6B1, TMPRSS11CP, RP11-141C7.5, FCGR1CP, TMPOP1, CTD-2006C1.13,
EMX1, RP11-164O23.5, H2BC2P, RP11-834C11.12, CTD-2200P10.3, RP11-63A23.2, BAAT, RP11-622A1.1, RP11-829H16.1, SMIM11P1, SETP7, SUGT1P2, RP11-158I9.1, RPL17P11, CYCSP1, TMEM114, RPL21P24, RP11-791G16.5, MYBPC2, NDUFB9P1, GOLGA8F, GS1-115M3.4, CTD-2057J6.2, OR10AA1P, TPSD1,
TMPRSS11A, HIGD1AP14, DPPA5P1, FRMD8P1, NRN1L, RPS29P12, RP11-190C22.1, CYCSP30, GPR19, EIF4E2P2, CTD-2647E9.1, RPL37P10, SSX5, AC004920.2, RPL31P9, CNBD2, CCL8, CYCSP44, CTD-2309H9.4, AGGF1P6, RPL39P28, FOXE1, HMGN2P9, RP11-102M11.1, KLF3P1,
OR4F13P, GPATCH11P1, BARX1, AC074338.4, ITIH4, CYCSP43, NDUFS5P3, RP11-14K2.1, KLF2P1, FADS2B, AL132640.1, C19orf38, C1GALT1P1, HMGB3P18, FOXH1, RP11-331H13.1, RP6-22P16.1, NCF1B, SH3GL3, RP11-156G14.6, RP11-561N12.2, MRPS18CP4, RP11-420K14.1, AC009362.2, RPL37P1,
RP11-366M4.17, RPS19P1, TRBJ2-1, XTBD1P2, RP13-198D9.4, AC007325.1, RP11-1217F2.1, CTD-2353N24.1, RPL37P2, HMGN2P34, CPA3, CRLF2, CLPS, RP11-68I18.2, TRAJ32, SMIM35, RP11-446P9.1, RPL30P11, FCF1P7, RP11-402P6.6, RPL13AP, CTC-470C15.1, RPS19P3, OR2T11, RPL21P122,
SKAP1, AC092651.1, ZNF735, SDR42E2, RPL39P33, WNT10B, AGGF1P9, RPS15AP18, AC006042.8, FFAR1, AOC1, RP13-444K19.1, RP4-799P18.5, MTCO3P8, RPL31P12, CTD-2509G16.1, RP11-820K3.3, FAM238A, GOLGA8G, RNF43, AC025750.5, CTC-398G3.1, RPL31P7, HIGD1AP12, RP11-268I9.4,
NDUFB4P12, RPS15AP1, RPS26P43, HCG4P11, NEURL1, ILDR1, DIRC3, CTD-3066C23.1, RP11-457M11.6, EIF1P1, RP5-1174J21.1, EIF3KP3, CYCSP28, GZMA, RP1-273G13.2, LGALS7B, ZNF569, TCHH, CST5, CEACAM4, SNRPEP5, ASGR2, RP11-480N24.4, RP11-366M4.15, HMGN2P24,
RP11-174N3.4, SLC18A2, CICP12, RP11-410C4.1, HMGB1P19, LYSMD2, CTD-2299I21.1, POLR3GP1, C1DP3, CYB5AP4, H3P36, RP5-882O7.1, GPR42, ZNF17, ARL6IP1P2, RPL18AP15, AC007389.2, RP11-1094M14.7, RP4-814D15.2, AF241726.2, AURKAP1, RP5-1118D24.2, RPL23AP38, UBE2V1P3, TTLL10,
FAM178B, TERB1, AL049794.1, SLC39A5, FAM133CP, SYTL3, C1DP2, TRAJ50, RPL35P6, EIF4A1P12, AC068044.1, IFITM8P, ZNF679, LAMTOR3P2, CYP21A2, RPL23AP16, SRRM1P3, RP5-875O13.6, RP11-388B24.4, RPS20P1, TEKT3, RP11-699A7.1, MED28P4, BIK, RPS15AP17,
RPL31P28, AC108059.2, CHMP4BP1, ATP5MKP1, RP11-78H18.2, RP11-214O14.1, FTH1P22, FAT2, TMSB4XP2, RP11-973N13.5, EIF1P6, RP11-15P13.1, ZMYND15, TRGV4, RP5-828K20.1, AC007906.1, WNT10A, RPS17P14, FUT3, RPS27P20, PAEP, RP11-76H14.2, RP11-142L4.2, A1CF, PCDHB15,
RP5-1099D15.1, RP11-96L14.7, RP11-158D2.1, IL2, AL355480.4, RP11-10F11.4, MS4A2, RP11-3K24.2, AC007679.4, PNRC2P1, ATP5PDP2, NDUFB9P2, ELOCP33, RP11-302F12.4, RPL23AP19, BNIP3P1, AC093142.2, AC098831.4, BP-2168N6.3, FBXO16, RPL34P18, CYCSP20, CLNK, ZDHHC11B, SLC25A44,
CH17-385C13.2, ELOCP29, RP11-443I9.1, CIRSR, HMGN2P10, CALM1P2, MIA, AC139085.2, RPL31P35, LINC03040, PCDHB10, HMGN2P30, LAG3, PVRIG, NOXO1, MIOX, FASLG, RPS15AP9, CTD-3105H18.5, MORF4L1P5, MED31, GLS2, KRT42P, RASAL1, ZNF157
